Disease: Nevus sebaceous
Species: Homo sapiens
Database: DisGeNET, all sources
UMLS: C3854181
Class: Neoplastic Process

Score 0.3 or more (3):
- KRAS (KRas proto-oncogene, GTPase)
- HRAS (HRas proto-oncogene, GTPase)
- NRAS (NRAS proto-oncogene, GTPase)

Score below 0.1, mostly text-mined (6):
- BRAF (B-Raf proto-oncogene, serine/threonine kinase)
- CUX1 (cut like homeobox 1)
- FGFR2 (fibroblast growth factor receptor 2)
- GLI1 (GLI family zinc finger 1)
- NPPA (natriuretic peptide A)
- TP63 (tumor protein p63)
